Organism: Canis lupus familiaris
Source: Gene Ontology annotations
Aspect: biological process
Evidence codes: IEA electronic annotation

Genes annotated directly: involved in, IEA (4):
CCL19, EGLN1, FBN1, SCN11A

Further genes annotated to more specific terms (2):
- GUCY1B1 (guanylate cyclase 1 soluble subunit beta 1)
- AQP1 (aquaporin 1)

GO term: response to nitric oxide
Any process that results in a change in state or activity of a cell or an organism (in terms of movement, secretion, enzyme production, gene expression, etc.) as a result of a nitric oxide stimulus.
Identifier: GO:0071731
Parent terms: is a response to nitrogen compound; is a response to oxygen-containing compound
Child terms with annotated genes: cellular response to nitric oxide (2)
